plus-end-directed vesicle transport along microtubule
Gallus gallus, Gene Ontology annotations

The directed movement of a vesicle towards the plus end of a microtubule, mediated by motor proteins. This process begins with the attachment of a vesicle to a microtubule, and ends when the vesicle reaches its final destination.

Identifier: GO:0072383
Synonyms: microtubule plus-end-directed vesicle localization
Parent terms: is a vesicle transport along microtubule; is a plus-end-directed organelle transport along microtubule
Aspect: biological process
Evidence codes: IBA biological aspect of ancestor; IEA electronic annotation

Genes annotated directly (2):
- RUFY4 (RUN and FYVE domain containing 4): involved in, IBA
- FYCO1 (FYVE and coiled-coil domain autophagy adaptor 1): involved in, IBA; IEA
